# cyanoamino acid metabolic pathway

Organism: Rattus norvegicus
Source: Rat Genome Database Pathway Ontology annotations
Evidence codes: IEA electronic annotation

Those metabolic reactions involving cyanoamino acids, amino acid derivatives that contain a cyanide group.

Genes annotated directly: IEA from KEGG (7):
- Gba3 (glucosylceramidase beta 3)
- Ggt1 (gamma-glutamyltransferase 1)
- Ggt5 (gamma-glutamyltransferase 5)
- Ggt6 (gamma-glutamyl transferase 6)
- Ggt7 (gamma-glutamyltransferase 7)
- Shmt1 (serine hydroxymethyltransferase 1)
- Shmt2 (serine hydroxymethyltransferase 2)

Identifier: PW:0000078
Parent terms: is a metabolic pathway of other amino acids
